positive regulation of catalytic activity
Danio rerio, Gene Ontology annotations

Any process that activates or increases the activity of an enzyme.

Identifier: GO:0043085
Synonyms: positive regulation of enzyme activity; up regulation of enzyme activity; up-regulation of enzyme activity; upregulation of enzyme activity
Parent terms: is a positive regulation of molecular function; is a regulation of catalytic activity
Child terms with annotated genes: positive regulation of deoxyribonuclease activity (1); positive regulation of kinase activity (3); positive regulation of hydrolase activity (10); positive regulation of ubiquitin-protein transferase activity (1); positive regulation of serine C-palmitoyltransferase activity (1)
Aspect: biological process
Evidence codes: ISS sequence or structural similarity

Genes annotated directly (2):
- phactr4b (phosphatase and actin regulator 4b): involved in, ISS
- phactr4a (phosphatase and actin regulator 4a): involved in, ISS

Further genes annotated to more specific terms (16):
tp53 scrib pycard wnt5b axin1 esco2 mrnip rad21a rgs8 srgap2 hdr bcl2l16 prrc1 tbc1d7 hsf4 ube2s
